TUBB7P (Homo sapiens): relations recorded in curated interaction databases

TUBB7P interacts with ABTB1 (BioGRID) [PMID 33961781]; ADAM19 (BioGRID) [PMID 33961781]; ASIC5 (BioGRID) [PMID 33961781]; CD81 (BioGRID) [PMID 23463506]; EDN3 (BioGRID) [PMID 33961781]; GKN2 (BioGRID) [PMID 33961781]; GLIS2 (BioGRID) [PMID 33961781]; HTRA2 (BioGRID) [PMID 17266347]; ICAM1 (BioGRID) [PMID 23463506]; IGSF8 (BioGRID) [PMID 23463506]; KCNH4 (BioGRID) [PMID 33961781]; KRT35 (BioGRID) [PMID 33961781]; LILRA6 (BioGRID) [PMID 33961781]; LYPD6B (BioGRID) [PMID 33961781]; OS9 (BioGRID) [PMID 33961781]; PLEKHA4 (BioGRID) [PMID 31091453]; PRKN (BioGRID) [PMID 24244333]; RPL10L (BioGRID) [PMID 22939629]; RPL19 (BioGRID) [PMID 22939629]; RPL21 (BioGRID) [PMID 22939629]; SNX21 (BioGRID) [PMID 28514442, 33961781]; TUBA1C (BioGRID) [PMID 22939629]; TUBA4A (BioGRID) [PMID 22939629]; TUBB2A (BioGRID) [PMID 26186194, 28514442, 33961781]; TUBB8 (BioGRID) [PMID 33961781].
TUBB7P interacts with UBAC2 (BioGRID) [PMID 22119785]; UBL4A (BioGRID) [PMID 23246001]; VWA2 (BioGRID) [PMID 28514442, 33961781].